Organism: Danio rerio
Source: FishEnrichr library GO Biological Process GeneRIF Predicted zscore
Set type: genes predicted for the term from their co-expression with genes already linked to it

Genes (115):
smyd1a sdc2 mybpc2b smyd1b slit3 sema3aa gli1 chrnd tnnt2c hoxd4a boc dag1 frem2a col11a2 dld tmod4 sox9a naca unc45b creb3l2 ngs cav3 mdka rapsn vclb
hoxb4a serpinh1b fzd7a fzd2 col12a1b loxl3b matn1 inppl1a ackr3b pcdh18b col12a1a meis1b col1a1b dtnba col9a1b smyhc1 thbs4b and1 frem3 lamb1a sp9 col2a1b hapln1a net1 fbn3
hspg2 yap1 igf2bp1 vwa2 gli2a isl2a col4a6 nr2f1a vdac2 col18a1a mef2ca hoxc9a ajuba fras1 smad1 cemip2 crabp2a pdgfra sfrp2 foxc1a wnt5b notch3 mylpfa jam3b frem1b
tnnt3a paics wls myh10 egf plod1a epha4a col1a2 meis3 lum itgb1a fgfr2 col4a5 atp1a2a gamt col1a1a col2a1a quob mmp15b gli2b tgfb3 stac3 hmcn2 cdon cdh2
cav1 ephb4b egfl6 sparc sec31a rpl5a itga8 ewsr1a lrp5 ldb3a mmp14a neurog1 tfap2a myo18aa atp2a1

Gene set: 2-oxoglutarate metabolic process (GO:0006103)
